Organism: Homo sapiens
Source: Enrichr library Rummagene signatures
Set type: gene sets mined from supplementary tables of open-access papers
Resource: https://rummagene.com/

Labelled down (68):
- ADSL (adenylosuccinate lyase)
- ADSS1 (adenylosuccinate synthase 1)
- AHCY (adenosylhomocysteinase)
- AKR1B1 (aldo-keto reductase family 1 member B)
- APP (amyloid beta precursor protein)
- ATF4 (activating transcription factor 4)
- ATP2A2 (ATPase sarcoplasmic/endoplasmic reticulum Ca2+ transporting 2)
- ATP5F1A (ATP synthase F1 subunit alpha)
- BCKDHA (branched chain keto acid dehydrogenase E1 subunit alpha)
- CACNA2D1 (calcium voltage-gated channel auxiliary subunit alpha2delta 1)
- CAMK2G (calcium/calmodulin dependent protein kinase II gamma)
- CAT (catalase)
- CAV1 (caveolin 1)
- CAV2 (caveolin 2)
- CD9 (CD9 molecule)
- CKM (creatine kinase, M-type)
- CKMT2 (creatine kinase, mitochondrial 2)
- CXCL10 (C-X-C motif chemokine ligand 10)
- CXCL12 (C-X-C motif chemokine ligand 12)
- DAD1 (defender against cell death 1)
- DLD (dihydrolipoamide dehydrogenase)
- DLST (dihydrolipoamide S-succinyltransferase)
- GADD45A (growth arrest and DNA damage inducible alpha)
- GOT2 (glutamic-oxaloacetic transaminase 2)
- GPI (glucose-6-phosphate isomerase)
- GPX1 (glutathione peroxidase 1)
- HADHA (hydroxyacyl-CoA dehydrogenase trifunctional multienzyme complex subunit alpha)
- HIF1A (hypoxia inducible factor 1 subunit alpha)
- HRAS (HRas proto-oncogene, GTPase)
- HSP90AB1 (heat shock protein 90 alpha family class B member 1)
- HSP90AB3P (heat shock protein 90 alpha family class B member 3, pseudogene)
- HSPA5 (heat shock protein family A (Hsp70) member 5)
- IDH3B (isocitrate dehydrogenase (NAD(+)) 3 non-catalytic subunit beta)
- IFNGR2 (interferon gamma receptor 2)
- IRF7 (interferon regulatory factor 7)
- ITGB1 (integrin subunit beta 1)
- KEAP1 (kelch like ECH associated protein 1)
- MAPK12 (mitogen-activated protein kinase 12)
- MEF2C (myocyte enhancer factor 2C)
- MYL11 (myosin light chain 11)
- OGT (O-linked N-acetylglucosamine (GlcNAc) transferase)
- OXCT1 (3-oxoacid CoA-transferase 1)
- P4HA1 (prolyl 4-hydroxylase subunit alpha 1)
- PGAM2 (phosphoglycerate mutase 2)
- PIGK (phosphatidylinositol glycan anchor biosynthesis class K)
- PKM (pyruvate kinase M1/2)
- PLAU (plasminogen activator, urokinase)
- PLN (phospholamban)
- PPP1CB (protein phosphatase 1 catalytic subunit beta)
- PPP1R3C (protein phosphatase 1 regulatory subunit 3C)
- PPP2R1A (protein phosphatase 2 scaffold subunit Aalpha)
- PPP2R2A (protein phosphatase 2 regulatory subunit Balpha)
- PRDX6 (peroxiredoxin 6)
- PRKAG3 (protein kinase AMP-activated non-catalytic subunit gamma 3)
- QDPR (quinoid dihydropteridine reductase)
- RAMP1 (receptor activity modifying protein 1)
- RPS20 (ribosomal protein S20)
- RXRG (retinoid X receptor gamma)
- SERPING1 (serpin family G member 1)
- SLC2A4 (solute carrier family 2 member 4)
- SMAD4 (SMAD family member 4)
- SOD2 (superoxide dismutase 2)
- TPM2 (tropomyosin 2)
- TPM3 (tropomyosin 3)
- UCHL1 (ubiquitin C-terminal hydrolase L1)
- UGP2 (UDP-glucose pyrophosphorylase 2)
- VCAM1 (vascular cell adhesion molecule 1)
- VCL (vinculin)

Set: PMC3102668-pone.0019774.s021.xls-LR9 Vs LR8-down Regulation-Pig Gene Symbol
Study: PMC3102668
